ppy
Homo sapiens, Harmonizome dataset GeneRIF Biological Term Annotations

pancreatic polypeptide. This gene belongs to the NPY family and it encodes a protein that is synthesized as a 95 aa polypeptide precursor in the pancreatic islets of Langerhans. It is cleaved into two peptide products; the active hormone of 36 aa and an icosapeptide of unknown function. The hormone acts as a regulator of pancreatic and gastrointestinal functions and may be important in the regulation of food intake. Plasma level of this hormone has been shown to be reduced in conditions associated with increased food intake and elevated in anorexia nervosa. In addition, infusion of this hormone in obese rodents has shown to decrease weight gain. [provided by RefSeq, Jul 2008] (NCBI Entrez Gene Database, 5539)

Set type: biological term
Association: gene-biological term associations from literature-supported statements describing functions of genes
Measurement: association by literature curation

Genes (2):
- PPY (pancreatic polypeptide)
- PYY (peptide YY)
